Organism: Homo sapiens
Source: miEAA, miRWalk GO mature

microRNAs (28):
- hsa-miR-200c-3p
- hsa-miR-30a-5p
- hsa-miR-129-5p
- hsa-miR-524-5p
- hsa-miR-21-5p
- hsa-miR-144-3p
- hsa-miR-141-3p
- hsa-let-7d-5p
- hsa-miR-335-5p
- hsa-miR-23b-3p
- hsa-miR-148b-3p
- hsa-miR-181a-5p
- hsa-miR-128-3p
- hsa-miR-27b-3p
- hsa-miR-10b-5p
- hsa-miR-877-5p
- hsa-miR-34c-5p
- hsa-miR-98-5p
- hsa-miR-34b-3p
- hsa-miR-375-3p
- hsa-miR-449a
- hsa-let-7b-5p
- hsa-miR-326
- hsa-miR-124-3p
- hsa-miR-34a-5p
- hsa-miR-30b-5p
- hsa-miR-196a-5p
- hsa-miR-24-3p

microRNA set: GO0060411 cardiac septum morphogenesis
